Disease: Congenital membranous nephropathy due to fetomaternal anti-neutral endopeptidase alloimmunization
Species: Homo sapiens
Database: Orphanet rare diseases and associated genes
Description: A rare, congenital glomerular disease due to maternal anti-neutral endopeptidase (NEP) alloimmunization characterized by severe renal failure and nephrotic syndrome at birth, which rapidly improves in the first weeks of life.
Identifier: ORPHA:69063
Parent terms: is a Disorder with multisystemic involvement and glomerulopathy

Associated genes (1):
- MME (membrane metalloendopeptidase): disease-causing germline mutation(s), PMID:15464186
